# PMC7933992-JEM 20200920 TableS8.xlsx-human blood-Table S8 Up-regulated Genes For Each Seurat Cluster In Human Integrated Blood And Initial Tumor Samples

Organism: Homo sapiens
Source: Enrichr library Rummagene signatures
Set type: gene sets mined from supplementary tables of open-access papers
Resource: https://rummagene.com/

Labelled up (1346):
A1BG AAK1 ABCG1 ABHD15 ABI3 ABLIM1 ACHE ACTG1 ACTN1 ACTN4 ADGRE2 ADGRE5 ADGRG1 ADRB2 ADRM1 ADSL AGPAT5 AHNAK AIF1 AIMP1 AKAP13 AKAP17A AKAP17BP AKNA ALDOA
ALG13 ALKBH7 ALOX5AP AMD1 ANAPC11 ANAPC16 ANKRD12 ANP32B ANXA1 ANXA2 ANXA2P2 ANXA5 ANXA6 AP3M2 AP3S1 APBA2 APEX1 APMAP APOBEC3B APOBEC3D APOBEC3F APOBEC3G APOBEC3H APRT AQP3
AREG ARF1 ARF4 ARF5 ARF6 ARHGAP15 ARHGAP4 ARHGDIA ARHGDIB ARHGEF1 ARHGEF7 ARID4B ARID5A ARID5B ARIH2 ARL4A ARL4C ARL6IP1 ARL6IP4 ARMH1 ARPC1B ARPC2 ARPC3 ARPC5L ARRDC2
ATAD2 ATF7IP2 ATG2A ATM ATP1B3 ATP2B1 ATP5F1A ATP5F1B ATP5F1C ATP5F1D ATP5F1E ATP5F1EP2 ATP5IF1 ATP5MC2 ATP5MC3 ATP5ME ATP5MF ATP5MG ATP5MGL ATP5MJ ATP5MK ATP5PB ATP5PD ATP5PF ATP6AP2
ATP6V0B ATP6V0C ATP6V1G1 B2M B3GNT2 B9D2 BACH2 BAX BAZ1A BBC3 BBLN BCAS2 BCL7B BCL9L BCLAF1 BEX1 BEX2 BEX4 BHLHE40 BIN1 BIN2 BIRC2 BIRC3 BLOC1S2 BNIP2
BNIP3L BORCS5 BRD2 BRK1 BSG BTF3 BTG1 BTG2 BTG3 BUB3 BUD31 BZW1 C1QBP CA5B CACYBP CALM1 CALR CAMK4 CANX CAPZB CARD19 CARHSP1 CARS1 CAST CCDC12
CCDC57 CCDC6 CCL4 CCL4L1 CCL4L2 CCL5 CCM2 CCND2 CCND3 CCNG1 CCNH CCNL1 CCR4 CCR6 CCR7 CCR9 CCSER2 CCT4 CD247 CD320 CD37 CD3D CD3E CD3G CD44
CD48 CD5 CD52 CD55 CD6 CD63 CD69 CD7 CD74 CD82 CD83 CD8A CD8B CD8B2 CD99 CDC25B CDC42 CDC42EP3 CDC42SE2 CDK17 CDKN1A CDKN1B CDKN2D CDV3 CEBPB
CEBPD CEBPZ CELF2 CEMIP2 CENPC CENPN CERK CFAP20 CFAP36 CFL1 CFLAR CHCHD10 CHCHD2 CHCHD2P9 CHCHD3 CHD1 CHKA CHMP7 CHST12 CHURC1 CIB1 CIRBP CISH CITED2 CKAP4
CLDND1 CLEC11A CLEC12A CLEC2D CLIC3 CLK1 CLNS1A CMC1 CMC2 CMPK1 CMSS1 CMTM6 CNBP CNN2 CNOT1 CNOT11 CNST COG3 COMMD6 COPE COPS9 CORO1A CORO1B COTL1 COX4I1
COX5B COX6A1 COX6B1 COX6C COX7A2 COX7A2L COX7A2P2 COX7C COXFA4 CREM CRIP1 CRIP2 CRTC2 CRTC3 CSDE1 CSNK1D CSNK2B CSRNP1 CST7 CSTB CTDP1 CTR9 CTSA CTSC CTSD
CTSW CUTA CWC15 CXCL16 CXCR3 CXCR4 CXCR6 CYBA CYCS CYLD CYTIP DAZAP1 DAZAP2 DBF4 DBI DCTN6 DDIT4 DDOST DDT DDTL DDX18 DDX21 DDX24 DDX39A DDX3X
DDX3Y DDX5 DDX6 DEGS1 DEK DIP2A DIPK2A DNAJA1 DNAJB1 DNAJB6 DNAJC3 DNAJC9 DOK2 DPP7 DSTN DUSP1 DUSP2 DUSP4 DUT DYNC1H1 DYNLT1 DYNLT3 EAPP ECE1 EDF1
EEF1A1 EEF1A1P5 EEF1B2 EEF1D EEF1G EEF2 EEIG1 EFHD2 EHD1 EHD4 EID1 EIF1AX EIF1AY EIF1B EIF2S3 EIF2S3B EIF3A EIF3D EIF3E EIF3F EIF3G EIF3H EIF3I EIF3K EIF3L
EIF3M EIF4A1 EIF4A2 EIF4B EIF4EBP1 EIF4G2 EIF4H EIF5 EIF5A EIF5AL1 ELF1 ELL ELL2 ELOB ELOC ELOVL5 EMB EMC4 EMD EML4 EMP3 ENC1 ENO1 ENTPD6 EPC1
EPHX2 ERN1 ERP29 ETF1 ETV3 EVI2B EVL EWSR1 EZR F2R FABP5 FABP5P3 FAM107B FAM133A FAM133B FAM162A FAM177A1 FAM32A FAM53B FAS FASN FAU FBL FBXO7 FCGR3A
FCGR3B FCRL6 FDX1 FHIP2A FKBP11 FKBP1A FKBP1C FLNA FLT3LG FMNL1 FNBP1 FOS FOSB FOSL2 FOXP1 FTH1 FTL FURIN FUS FXYD1 FXYD5 FXYD7 FYB1 FYN FYTTD1
G3BP2 GABARAP GABARAPL1 GABARAPL3 GABPB1 GADD45A GADD45B GADD45GIP1 GAL3ST2 GAPDH GATA3 GCC2 GCHFR GDE1 GGA2 GIMAP7 GLIPR1 GLUD1 GLUD2 GLUL GMFG GNA15 GNAS GNB2 GNG2
GNG5 GNG5B GOLGA7 GPR132 GPR183 GPR65 GPRIN3 GPSM3 GPX1 GPX4 GRB2 GSPT1 GSTK1 GSTP1 GTF3A GTF3C1 GUK1 GYG1 GYPC GZMA GZMB GZMH GZMK GZMM H1-10
H1-3 H2AZ1 H3-3A H3-5 H4C1 H4C11 H4C12 H4C13 H4C14 H4C15 H4C16 H4C2 H4C3 H4C4 H4C5 H4C6 H4C8 H4C9 HADHA HAUS3 HCLS1 HCST HERPUD1 HERPUD2 HIF1A
HIGD2A HIGD2B HINT1 HIPK1 HMGA1 HMGB1 HMGN1 HMGN3 HNRNPA0 HNRNPA1 HNRNPA1L2 HNRNPA1L3 HNRNPA2B1 HNRNPC HNRNPCL1 HNRNPCL2 HNRNPCL4 HNRNPDL HNRNPH3 HNRNPK HNRNPL HNRNPLL HNRNPM HNRNPU HNRNPUL1
HOPX HPGD HSF1 HSP90AA1 HSP90AA4P HSP90AB1 HSP90AB3P HSPA5 HSPA8 HSPA9 HSPB1 HSPD1 HSPE1 HSPH1 ICOS ID2 IDH2 IDS IER2 IFITM1 IFITM2 IFITM3 IFNGR1 IFRD1 IGBP1
IGBP1C IKZF1 IL10RA IL16 IL21R IL4R IL6ST IL7R ILF3 IMPDH2 INPP4B INPP5D IQGAP1 IRF1 IRF2BP2 IRS2 ISCA1 ISCU ISG20 ITGAL ITGAM ITGAV ITGB1 ITGB2 ITGB7
ITK ITM2A ITM2C ITPKB IVNS1ABP JAK1 JMJD1C JMJD6 JMY JUN JUNB JUND KDM2A KDM6B KIF5B KLF10 KLF2 KLF3 KLF6 KLRB1 KLRC2 KLRC4 KLRD1 KLRG1 KMT2E
KPNA2 KRAS KRT10 KRTCAP2 LAG3 LAIR1 LAIR2 LAMP1 LAMTOR4 LAP3 LAPTM4A LAPTM5 LAT LCK LCP1 LDHA LDHB LDLRAD4 LEF1 LEPROTL1 LGALS1 LGALS3 LIME1 LITAF LMAN1
LMBR1 LMNA LMNB1 LMO4 LPAR2 LRRFIP1 LSM4 LSM5 LSM7 LSR LTB LUC7L3 LUZP1 LY6E LYAR LYPD3 LYST MAD2L2 MAEA MAF MAFF MAGOH MAL MAML2 MAP1LC3B
MAP1LC3B2 MAP2K3 MAP3K8 MAP4K1 MAPK1IP1L MAPRE2 MATK MAX MAZ MBNL1 MBP MCL1 MCUB MECP2 MED10 METRNL METTL9 MGAT1 MGAT4A MICOS10-NBL1 MIDN MIF MLF1 MMD MORF4L1
MPC2 MPHOSPH8 MRPL10 MRPL33 MRPL54 MRPS21 MSN MT-ATP6 MT-ATP8 MT-CO1 MT-CO2 MT-CO3 MT-CYB MT-ND1 MT-ND2 MT-ND3 MT-ND4 MT-ND4L MT-ND5 MT1X MT2A MTCH1 MTDH MTFP1 MYADM
MYH9 MYL12A MYL12B MYL6 MYO1F MYO1G MZT2A MZT2B N4BP3 NACA NAP1L4 NBDY NBL1 NCBP2AS2 NCF1 NCF1B NCF1C NCR3 NDEL1 NDFIP1 NDUFA1 NDUFA3 NDUFA6 NDUFB1 NDUFB11
NDUFB2 NDUFB4 NDUFB7 NDUFB9 NDUFC2 NDUFC2-KCTD14 NDUFS5 NDUFV2 NELL2 NFATC2 NFKB1 NFKBIZ NHERF1 NINJ1 NKAP NKG7 NME1-NME2 NME2 NME2P1 NOL7 NOP53 NOP58 NOP9 NOSIP NPDC1
NPM1 NR1H2 NR3C1 NR4A2 NR4A3 NRBP1 NSA2 NSD3 NUCB2 NUCLEOLIN NUP98 NXT1 OASL OAZ1 OCIAD2 ODC1 OPTN OSER1 OST4 OTULINL OXNAD1 P4HB PABPC1 PABPC3 PABPC4
PAG1 PAIP2 PAK2 PAPOLA PARK7 PARP8 PASK PAXX PBX4 PBXIP1 PCBP1 PCBP2 PCGF5 PCNP PCSK1N PDCD1 PDCD4 PDCL3 PDE3B PDE4B PDE4D PDIA3 PDIA6 PDZD8 PEBP1
PELI1 PER1 PERP PFDN5 PFKFB3 PFN1 PGAM1 PGAM4 PGK1 PHB2 PHF1 PHF20 PHLDB3 PIK3IP1 PIK3R1 PIM1 PIM3 PLAC8 PLEKHA2 PLEKHF1 PLIN2 PLK3 PLP2 PLXND1 PMAIP1
PNISR PNRC1 POLR1D POLR2A POMP PPA1 PPDPF PPIA PPIB PPIG PPM1G PPP1CB PPP1CC PPP1R14B PPP1R15A PPP1R16B PPP1R18 PPP1R2 PPP1R2B PPP1R2P1 PPP2R5C PPP3CC PPP6R2 PQBP1 PRDM1
PRDM11 PRDX2 PRDX5 PRF1 PRKCH PRKX PRKY PRMT2 PRNP PRPF40A PRPF6 PRR13 PRRC2C PRSS23 PRXL2C PSAP PSMA7 PSMB3 PSMB6 PSMB9 PSMC5 PSMD8 PSME1 PSME2 PTGER4
PTGES3 PTP4A1 PTP4A2 PTPN7 PTPRC PTPRCAP PTPRE PTTG1IP PXN R3HDM4 RAB14 RAB18 RAB33A RAB5C RAB5IF RABAC1 RABGGTB RAC1 RAC2 RACK1 RALA RALGAPA1 RALY RAN RANBP1
RANBP2 RANGAP1 RARA RASA3 RASGEF1B RASGRP2 RBBP6 RBIS RBL1 RBM3 RBM38 RBM39 RBMX RCAN3 RCC1 REEP5 REL RELA RELB REX1BD RGCC RGS1 RGS10 RGS11 RGS16
RGS2 RHBDD2 RHOA RHOB RHOC RHOF RHOG RHOH RILPL2 RIPOR2 RNASEK RNASET2 RNF114 RNF115 RNF125 RNF130 RNF145 RNF166 RNF168 RNF19A RNF7 RNH1 RNMT RNPS1 ROMO1
RORA RPL10A RPL11 RPL12 RPL13 RPL13A RPL14 RPL15 RPL17 RPL18 RPL18A RPL19 RPL21 RPL22 RPL22L1 RPL23 RPL23A RPL24 RPL26 RPL26L1 RPL27 RPL27A RPL28 RPL29 RPL3
RPL30 RPL31 RPL32 RPL34 RPL35A RPL36 RPL36A RPL36AL RPL37 RPL37A RPL37AP8 RPL38 RPL39 RPL4 RPL5 RPL6 RPL7 RPL7A RPL8 RPL9 RPLP0 RPLP0P6 RPLP1 RPLP2 RPS10
RPS11 RPS12 RPS13 RPS14 RPS15 RPS15A RPS16 RPS17 RPS18 RPS19 RPS2 RPS20 RPS21 RPS23 RPS24 RPS25 RPS27 RPS27A RPS28 RPS29 RPS3 RPS3A RPS4X RPS5 RPS6
RPS7 RPS8 RPS9 RPSA RPSA2 RSL1D1 RSL24D1 RSRP1 RTF1 RTN4 RTRAF RUNX3 RWDD1 S100A10 S100A11 S100A4 S100A6 S100B S1PR1 S1PR4 S1PR5 SAMHD1 SAMSN1 SAP18 SARAF
SAT1 SATB1 SBDS SC5D SCAF11 SCAND1 SDCBP SEC11C SEC14L1 SEC14L2 SEC61B SEC61G SECISBP2 SELENOH SELENOK SELENOM SELENOS SELENOT SELENOW SELL SEMA4D SEPTIN1 SEPTIN11 SEPTIN12 SEPTIN6
SEPTIN7 SEPTIN9 SERBP1 SERF2 SERINC5 SERP1 SERTAD1 SERTAD3 SESN3 SETD1B SETD2 SETD7 SF1 SF3A1 SF3B1 SF3B5 SFPQ SFXN1 SGK1 SGTB SH2D1A SH2D2A SH3BGRL SH3BGRL3 SH3GLB1
SH3YL1 SIRAL2 SIRT2 SIVA1 SKI SKIL SKP1 SKP2 SLA2 SLBP SLC1A5 SLC25A25 SLC25A3 SLC25A5 SLC2A14 SLC2A3 SLC71A1 SLC75A1 SLC7A5 SLTM SMCHD1 SMDT1 SMIM26 SMPD1 SNN
SNRK SNRNP200 SNRPA SNRPA1 SNRPB SNRPD2 SNRPF SNRPG SNRPGP15 SNRPN SNU13 SNURF SNX9 SOCS1 SOCS3 SOD1 SOD2 SON SORL1 SPCS3 SPINT2 SPOCK2 SPON2 SPTBN1 SQSTM1
SRGN SRI SRP14 SRRM1 SRRM2 SRRT SRSF10 SRSF11 SRSF2 SRSF3 SRSF5 SRSF7 SRSF8 SSR2 SSR4 SSU72 ST13 ST13P4 ST13P5 ST3GAL1 STARD7 STAT3 STAU1 STING1 STK17B
STRAP SUB1 SUMO1 SUMO2 SUMO3 SUN2 SURF4 SVIP SYAP1 SYF2 SYNE1 SYNE2 SYNGR1 SYNGR2 SYNJ2 SYTL3 TAF1D TAGAP TAGLN2 TAPBP TAX1BP1 TBCA TBCB TBX21 TC2N
TCEA1 TCF25 TCF7 TCP11L2 TECR TENT5C TERF2IP TESPA1 TFDP2 TFRC TGFB1 TGFBR2 TGFBR3 THEMIS2 TIGAR TIMP1 TKT TLE1 TLE3 TLE5 TMA7 TMA7B TMBIM6 TMED10 TMED2
TMEM123 TMEM243 TMEM256 TMEM258 TMEM50A TMEM59 TMEM9B TMSB10 TMSB4X TMX4 TNFAIP3 TNFAIP8 TNFRSF14 TNFRSF1B TNFRSF25 TNFSF8 TOB1 TOM1 TOMM20 TOMM22 TOMM5 TOMM7 TOP1 TPI1 TPM3
TPM4 TPT1 TPT1P8 TRA2B TRABD TRAM1 TRIR TRMT10C TRMT112 TSC22D3 TSEN54 TSPAN14 TSPO TSPYL2 TSTD1 TTC3 TTC38 TTC39C TUBA1A TUBA1B TUBA4A TUBB TUBB2A TUBB4B TXK
TXN TXNIP TYROBP UAP1 UBA52 UBC UBE2A UBE2B UBE2D2 UBE2D3 UBE2I UBE2L6 UBL5 UBXN1 UCP2 UFC1 UFM1 UNC119 UPF3A UPP1 UQCR10 UQCR11 UQCRB USP10 USP11
USP3 USP31 USP36 UXT VAMP2 VDAC1 VDAC2 VIM VPS28 VPS37B VPS51 VSIR WAC WDR1 WDR74 WDR83OS WHAMM WIPF1 WTAP XBP1 XRCC6 YBX1 YBX3 YIPF5 YPEL2
YPEL5 YWHAB YWHAH YWHAQ YWHAZ YY1 ZBP1 ZBTB1 ZBTB16 ZBTB43 ZC3H12A ZCCHC13 ZDHHC7 ZEB1 ZEB2 ZFP36 ZFP36L1 ZFP36L2 ZNF207 ZNF683 ZYX

Study: PMC7933992
